Organism: Homo sapiens
Source: Harmonizome dataset Biocarta Pathways
Set type: pathway
Association: protein-pathway associations from curated pathways
Measurement: association by literature curation

Genes (11):
GABRA2, GABRA4, SOD2, GABRA5, GABRA3, GABRA6, GABRA1, GPX1, PRKCE, SOD3, SOD1

Gene set: cardiac protection against ros
Link: http://cgap.nci.nih.gov/Pathways/BioCarta/h_flumazenilPathway
